Organism: Caenorhabditis elegans
Source: WormEnrichr library GO Biological Process AutoRIF
Set type: genes linked to the term through PubMed papers that mention both

Genes (13):
- aak-2 (5'-AMP-activated protein kinase catalytic subunit alpha-2)
- cmd-1 (Calmodulin;EF-hand domain-containing protein)
- daf-16 (Forkhead box protein O)
- egl-5 (Homeobox protein egl-5)
- F46C5.9 (WD_REPEATS_REGION domain-containing protein)
- folt-1 (Folate transporter 1)
- folt-2 (Folate-like transporter 2)
- gar-3 (Muscarinic acetylcholine receptor gar-3)
- npr-1 (Neuropeptide receptor npr-1)
- ocr-2 (Ion transport domain-containing protein)
- osm-9 (Ion transport domain-containing protein)
- sir-2.1 (NAD-dependent protein deacetylase sir-2.1)
- unc-49 (Gamma-aminobutyric acid receptor subunit beta;Neur_chan_memb domain-containing protein;Neurotransmitter-gated ion-channel ligand-binding domain-containing protein;Neurotransmitter-gated ion-channel transmembrane domain-containing protein;uncharacterized protein)

Gene list: regulation of cellular amide metabolic process (GO:0034248)
